Organism: Homo sapiens
Source: Enrichr library MAGMA Drugs and Diseases
Set type: genes mapped to variants associated with a trait
Resource: https://github.com/nybell/drugsets/tree/main/DATA/GENESETS

Genes (12):
ACSL3, ACSL4, FADS1, FFAR1, GLS, PPARD, PPARG, PTGS1, PTGS2, SLC8A1, TRPV1, VDR

Set: Icosapent
